Organism: Homo sapiens
Source: Harmonizome dataset Reactome Pathways
Set type: pathway
Association: protein-pathway associations from curated pathways
Measurement: association by literature curation

Genes (15):
- SMS (spermine synthase)
- SAT1 (spermidine/spermine N1-acetyltransferase 1)
- ODC1 (ornithine decarboxylase 1)
- MRI1 (methylthioribose-1-phosphate isomerase 1)
- SMOX (spermine oxidase)
- ENOPH1 (enolase-phosphatase 1)
- SRM (spermidine synthase)
- MTAP (methylthioadenosine phosphorylase)
- ADI1 (acireductone dioxygenase 1)
- APIP (APAF1 interacting protein)
- AMD1 (adenosylmethionine decarboxylase 1)
- AZIN2 (antizyme inhibitor 2)
- AGMAT (agmatinase (putative))
- GOT1 (glutamic-oxaloacetic transaminase 1)
- PAOX (polyamine oxidase)

Gene list: Metabolism of polyamines
Link: http://www.reactome.org/PathwayBrowser/#/R-HSA-351202
